Organism: Macaca mulatta
Source: Gene Ontology annotations
Aspect: biological process
Evidence codes: IBA biological aspect of ancestor; IEA electronic annotation

Genes annotated directly: involved in, IEA (56):
BOP1, RPS15, METTL5, RRP1, MYG1, ERI1, PWP1, RPS16, RPF1, MTREX, MPHOSPH10, YBEY, RPS28, MRM1, BRIX1, FBLL1, EXOSC3, RPL14, RPL26, GEMIN4, WDR55, SBDS, DROSHA, PDCD11, TFB1M,
NOL8, RRP9, MRM2, NVL, FTSJ3, REXO4, LAS1L, RPL7, MRM3, TBL3, TSR3, RPL27, DIMT1, UTP18, RRP15, RRP36, RRP8, RBFA, PPAN, UTP20, MTERF4, RPL35A, UTP25, FBL, UTP11,
RPL5, DIS3, RPF2, HEATR1, PIN4, RRP1B

Genes annotated directly: involved in, IEA; IBA (4):
RRP7A, UTP15, WDR18, BUD23

Genes annotated directly: involved in, IBA; IEA (10):
IMP4, UTP14C, WDR74, RPS27, DDX27, LYAR, WDR36, ESF1, UTP14A, DDX47

Genes annotated directly: involved in, IBA (18):
A0A5F8A835, BYSL, DDX10, EBNA1BP2, F6UCW2, HNRNPM, IMP3, LOC712267, MRTO4, MYEF2, NOL6, NOP53, NSUN2, PELP1, PIH1D1, PIH1D2, RPS27L, RPS7

Further genes annotated to more specific terms (111):
- A0A1D5Q151
- A0A1D5QAL8
- A0A1D5QLL8
- A0A1D5R8E6
- A0A1D5RGU8
- A0A5F7Z8N6
- A0A5F7ZBM1
- A0A5F7ZPG1
- A0A5F8ACZ9
- A0A5F8AR04
- AATF (apoptosis antagonizing transcription factor)
- ABT1 (activator of basal transcription 1)
- ALG9 (ALG9 alpha-1,2-mannosyltransferase)
- C1D (C1D nuclear receptor corepressor)
- DCAF13 (DDB1 and CUL4 associated factor 13)
- DDX18 (DEAD-box helicase 18)
- DDX24 (DEAD-box helicase 24)
- DDX51 (DEAD-box helicase 51)
- DDX52 (DExD-box helicase 52)
- DDX54 (DEAD-box helicase 54)
- DDX55 (DEAD-box helicase 55)
- DHX37 (DEAH-box helicase 37)
- DKC1 (dyskerin pseudouridine synthase 1)
- EIF6 (eukaryotic translation initiation factor 6)
- EMG1 (EMG1 N1-specific pseudouridine methyltransferase)
- ERI2 (ERI1 exoribonuclease family member 2)
- ERI3 (ERI1 exoribonuclease family member 3)
- EXOSC1 (exosome component 1)
- EXOSC10 (exosome component 10)
- EXOSC2 (exosome component 2)
- EXOSC4 (exosome component 4)
- EXOSC7 (exosome component 7)
- EXOSC8 (exosome component 8)
- EXOSC9 (exosome component 9)
- F6SX23
- F6Y2W7
- F7DZT6
- F7EK10
- F7GMK6
- F7HDW5
- F7HLL9
- FCF1 (FCF1 rRNA-processing protein)
- FDXACB1 (ferredoxin-fold anticodon binding domain containing 1)
- GAR1 (GAR1 ribonucleoprotein)
- KRI1 (KRI1 homolog)
- LOC698056 (DDB1- and CUL4-associated factor 13)
- LOC698741
- LSM6 (LSM6 homolog, U6 small nuclear RNA and mRNA degradation associated)
- MAK16 (MAK16 homolog)
- METTL15 (methyltransferase like 15)
- METTL25B (methyltransferase like 25B)
- MPHOSPH6 (M-phase phosphoprotein 6)
- NAT10 (N-acetyltransferase 10)
- NGDN (neuroguidin)
- NHP2 (NHP2 ribonucleoprotein)
- NOB1 (NIN1 (RPN12) binding protein 1 homolog)
- NOC4L (nucleolar complex associated 4 homolog)
- NOL10 (nucleolar protein 10)
- NOL11 (nucleolar protein 11)
- NOL7 (nucleolar protein 7)
- NOL9 (nucleolar protein 9)
- NOP10 (NOP10 ribonucleoprotein)
- NOP14 (NOP14 nucleolar protein)
- NOP2 (NOP2 nucleolar protein)
- NOP9 (NOP9 nucleolar protein)
- NSA2 (NSA2 ribosome biogenesis factor)
- NSUN5 (NOP2/Sun RNA methyltransferase 5)
- PAK1IP1 (PAK1 interacting protein 1)
- PES1 (pescadillo ribosomal biogenesis factor 1)
- POP1 (POP1 homolog, ribonuclease P/MRP subunit)
- PRKDC (protein kinase, DNA-activated, catalytic subunit)
- PWP2 (PWP2 small subunit processome component)
- RBM34 (RNA binding motif protein 34)
- RCL1 (RNA terminal phosphate cyclase like 1)
- REXO1 (RNA exonuclease 1 homolog)
- REXO5 (RNA exonuclease 5)
- RIOK1 (RIO kinase 1)
- RIOK2 (RIO kinase 2)
- RIOK3 (RIO kinase 3)
- RPL35 (ribosomal protein L35)
- RPL7A (ribosomal protein L7a)
- RPL7L1 (ribosomal protein L7 like 1)
- RPP40 (ribonuclease P/MRP subunit p40)
- RPS13 (ribosomal protein S13)
- RPS19 (ribosomal protein S19)
- RPS21 (ribosomal protein S21)
- RPUSD1 (RNA pseudouridine synthase domain containing 1)
- RPUSD2 (RNA pseudouridine synthase domain containing 2)
- RPUSD3 (RNA pseudouridine synthase D3)
- RPUSD4 (RNA pseudouridine synthase D4)
- RRS1 (ribosome biogenesis regulator 1 homolog)
- SART1 (spliceosome associated factor 1, recruiter of U4/U6.U5 tri-snRNP)
- SDE2 (SDE2 telomere maintenance homolog)
- SLX9 (SLX9 ribosome biogenesis factor)
- SNU13 (small nuclear ribonucleoprotein 13)
- SRFBP1 (serum response factor binding protein 1)
- TFB2M (transcription factor B2, mitochondrial)
- TRMT112 (tRNA methyltransferase activator subunit 11-2)
- TSR1 (TSR1 ribosome maturation factor)
- TSR2 (TSR2 ribosome maturation factor)
- URB1 (URB1 ribosome biogenesis homolog)
- UTP23 (UTP23 small subunit processome component)
- UTP4 (UTP4 small subunit processome component)
- UTP6 (UTP6 small subunit processome component)
- WDR12 (WD repeat domain 12)
- WDR3 (WD repeat domain 3)
- WDR43 (WD repeat domain 43)
- WDR46 (WD repeat domain 46)
- ZCCHC4 (zinc finger CCHC-type containing 4)
- ZNHIT3 (zinc finger HIT-type containing 3)
- ZNHIT6 (zinc finger HIT-type containing 6)

GO term: rRNA processing
Any process involved in the conversion of a primary ribosomal RNA (rRNA) transcript into one or more mature rRNA molecules.
Identifier: GO:0006364
Parent terms: is a RNA processing; is a rRNA metabolic process; part of ribosome biogenesis
Child terms with annotated genes: rRNA modification (29); maturation of 5.8S rRNA (40); maturation of LSU-rRNA (42); endonucleolytic cleavage of tricistronic rRNA transcript (SSU-rRNA, 5.8S rRNA, LSU-rRNA) (22); maturation of 5S rRNA (1); rRNA 5'-end processing (5); maturation of SSU-rRNA (54); rRNA 3'-end processing (14)
